Organism: Homo sapiens
Source: Harmonizome dataset Sanger Dependency Map Cancer Cell Line Proteomics
Set type: cell line
Association: gene-cell line associations by differential expression of genes across cell lines
Measurement: protein expression by mass spectrometry

Higher abundance (98):
- PACS1 (phosphofurin acidic cluster sorting protein 1)
- PIN1 (peptidylprolyl cis/trans isomerase, NIMA-interacting 1)
- ADSL (adenylosuccinate lyase)
- PPAT (phosphoribosyl pyrophosphate amidotransferase)
- QTRT1 (queuine tRNA-ribosyltransferase catalytic subunit 1)
- GAA (alpha glucosidase)
- GRWD1 (glutamate rich WD repeat containing 1)
- PNP (purine nucleoside phosphorylase)
- PRMT1 (protein arginine methyltransferase 1)
- PPIL1 (peptidylprolyl isomerase like 1)
- MAP1B (microtubule associated protein 1B)
- MTHFD1 (methylenetetrahydrofolate dehydrogenase, cyclohydrolase and formyltetrahydrofolate synthetase 1)
- TIMM13 (translocase of inner mitochondrial membrane 13)
- SF3A2 (splicing factor 3a subunit 2)
- CRABP1 (cellular retinoic acid binding protein 1)
- NME1 (NME/NM23 nucleoside diphosphate kinase 1)
- CREBZF (CREB/ATF bZIP transcription factor)
- MPST (mercaptopyruvate sulfurtransferase)
- EIF2B2 (eukaryotic translation initiation factor 2B subunit beta)
- CPSF3 (cleavage and polyadenylation specific factor 3)
- BLMH (bleomycin hydrolase)
- ACTL6A (actin like 6A)
- ACYP1 (acylphosphatase 1)
- ATP6V1A (ATPase H+ transporting V1 subunit A)
- PIN4 (peptidylprolyl cis/trans isomerase, NIMA-interacting 4)
- HAGH (hydroxyacylglutathione hydrolase)
- EIF4A2 (eukaryotic translation initiation factor 4A2)
- UBE3A (ubiquitin protein ligase E3A)
- RBP1 (retinol binding protein 1)
- PSMB5 (proteasome 20S subunit beta 5)
- EIF2B3 (eukaryotic translation initiation factor 2B subunit gamma)
- IGDCC4 (immunoglobulin superfamily DCC subclass member 4)
- THOC3 (THO complex subunit 3)
- NCBP2 (nuclear cap binding protein subunit 2)
- GPD1L (glycerol-3-phosphate dehydrogenase 1 like)
- TDRD3 (tudor domain containing 3)
- NTMT1 (N-terminal Xaa-Pro-Lys N-methyltransferase 1)
- XPO5 (exportin 5)
- AK1 (adenylate kinase 1)
- LOC105375028 (uncharacterized LOC105375028)
- GPI (glucose-6-phosphate isomerase)
- UBE2O (ubiquitin conjugating enzyme E2 O)
- CELF1 (CUGBP Elav-like family member 1)
- HDAC2 (histone deacetylase 2)
- TSLIG3B (tRNA splicing ligase complex subunit 3B)
- EIF1AX (eukaryotic translation initiation factor 1A X-linked)
- HSPBP1 (HSPA (Hsp70) binding protein 1)
- RNF113A (ring finger protein 113A)
- CFDP1 (chromatin remodeling protein CFDP1)
- USP7 (ubiquitin specific peptidase 7)
- HNRNPH2 (heterogeneous nuclear ribonucleoprotein H2)
- GBP6 (guanylate binding protein family member 6)
- COA7 (cytochrome c oxidase assembly factor 7)
- TSLIG3A (tRNA splicing ligase complex subunit 3A)
- AHSA1 (activator of HSP90 ATPase activity 1)
- TRMT6 (tRNA methyltransferase 6 non-catalytic subunit)
- GOT2 (glutamic-oxaloacetic transaminase 2)
- RTCB (RNA 2',3'-cyclic phosphate and 5'-OH ligase)
- SEH1L (SEH1 like nucleoporin)
- GMFB (glia maturation factor beta)
- PDXP (pyridoxal phosphatase)
- ACLY (ATP citrate lyase)
- ASPSCR1 (ASPSCR1 tether for SLC2A4, UBX domain containing)
- GLRX5 (glutaredoxin 5)
- TRC-GCA13-1 (tRNA-Cys (anticodon GCA) 13-1)
- ILF3 (interleukin enhancer binding factor 3)
- RFC3 (replication factor C subunit 3)
- EIF4A3 (eukaryotic translation initiation factor 4A3)
- PSMF1 (proteasome inhibitor subunit 1)
- NEDD8 (NEDD8 ubiquitin like modifier)
- CKB (creatine kinase B)
- RUVBL2 (RuvB like AAA ATPase 2)
- C5orf22 (chromosome 5 open reading frame 22)
- MTA1 (metastasis associated 1)
- PGP (phosphoglycolate phosphatase)
- SORD (sorbitol dehydrogenase)
- PGK2 (phosphoglycerate kinase 2)
- PNRC1 (proline rich nuclear receptor coactivator 1)
- GPHN (gephyrin)
- UBE2I (ubiquitin conjugating enzyme E2 I)
- SUMO2 (small ubiquitin like modifier 2)
- WDR5 (WD repeat domain 5)
- KCP (kielin cysteine rich BMP regulator)
- FTO (FTO alpha-ketoglutarate dependent dioxygenase)
- TSPYL1 (TSPY like 1)
- PDCL (phosducin like)
- DDX39A (DExD-box helicase 39A)
- NUDT10 (nudix hydrolase 10)
- EIF2B4 (eukaryotic translation initiation factor 2B subunit delta)
- PRPS1 (phosphoribosyl pyrophosphate synthetase 1)
- HPRT1 (hypoxanthine phosphoribosyltransferase 1)
- PCBP4 (poly(rC) binding protein 4)
- THOC6 (THO complex subunit 6)
- APRT (adenine phosphoribosyltransferase)
- DDX1 (DEAD-box helicase 1)
- TUBA4A (tubulin alpha 4a)
- RUVBL1 (RuvB like AAA ATPase 1)
- DCAF7 (DDB1 and CUL4 associated factor 7)

Lower abundance (99):
CD81, CISD2, NTPCR, TCEAL5, NEK7, USO1, SDSL, TAP1, TRIOBP, LNPEP, ANTXR1, ESYT1, JPH1, CKAP2L, OSTC, SARDH, LAMTOR5, RBMS1, HDIP1, MYO1C, AGTPBP1, ARPC1B, PALS1, CLPTM1, CNTRL,
AHNAK, EMC6, PPP1R9A, PEX6, GXYLT1, PON2, CENPB, ANXA11, CNPY3, OR52N2, GRAMD1A, PPCS, AHCTF1, ERCC3, BAD, GGACT, TM9SF4, HTATIP2, ADAM1A, IMMT, FRYL, AMPH, HOMER3, BEND3, SRSF2,
MEF2B, ATP6V0D2, EXOC4, SRC, RETSAT, TGM3, RAB13, NCSTN, HSPG2, STX18, ETFA, COG6, STT3B, KDF1, SP3, CASP7, ECHS1, ETFB, CLIC1, MRPL24, GNAI2, SEC63, NBAS, DOCK6, SEC61B,
KIAA0319L, ZNF593, SAMM50, AGPAT5, TMEM109, NDUFV3, DNAJB12, LMNA, LRP10, SLC25A4, NDUFA1, CNOT4, VDAC2, C2CD2L, CTSL, EIF2AK3, RAB5B, CHCHD3, LAMTOR1, FIS1, CAPN1, SCP2, AASTH16, PRKAA1

Gene set: NCI-H524
Link: https://cellmodelpassports.sanger.ac.uk/passports/SIDM01129
